neuronal signal transduction
Mus musculus, Gene Ontology annotations

The process in which an activated neuronal cell receptor conveys information down a signaling pathway, resulting in a change in the function or state of a cell. This process may be intracellular or intercellular.

Identifier: GO:0023041
Parent terms: is a signal transduction
Aspect: biological process
Evidence codes: IBA biological aspect of ancestor; IDA direct assay; IEA electronic annotation; ISO sequence orthology; ISS sequence or structural similarity

Genes annotated directly (4):
- Kcna1 (potassium voltage-gated channel, shaker-related subfamily, member 1): involved in, ISS; ISO
- Rtn4r (reticulon 4 receptor): involved in, IDA PMID:22923615
- Maco1 (macoilin 1): involved in, IEA; ISS; IBA; ISO
- Olfm1 (olfactomedin 1): involved in, IDA PMID:22923615
